Organism: Homo sapiens
Source: Enrichr library lncHUB lncRNA Co-Expression
Set type: genes whose expression correlates most with the named gene across public RNA-seq samples
Resource: https://amp.pharm.mssm.edu/lnchub/

Genes (100):
PJA2 MAGI1 DIXDC1 NR1D2 ATRN SDC2 CRY2 TYW1 NNT MINDY1 CCDC121 IVD GPLD1 C21orf140 KLHL27 CCDC158 ZNRF3 PARD3B CAPN7 SIRT5 PTPN21 LRRC2 GLYR1 UTP14C ZXDA
ZFAND3 SCAPER MYRIP IGSF9B KCTD18 NUDT12 LOC102723451 ZCCHC14 CDC14B SBF2 APOOL TLCD4 CCDC27 SNX19 KLC4 TMEM245 TMEM8B ATXN1 FBXL17 PANK1 ADCY9 CHM HLF BCKDHB ZXDB
TIMM10B SERINC1 FOXO3B TOR1AIP1 ABCB11 TEX56P DNAJC24 ZMYND11 TMEM184C THAP5 DCAF8 ACOX2 TEAD1 PCYOX1 USP30 TMT1A PROX1 ITFG1 UBR3 FTCDNL1 PER3 SNTB1 ARHGAP35 FAM8A1 ACSS3
CPEB4 MCFD2 HCFC2 NDFIP1 TSPYL1 SLCO1B1 ZSCAN26 FITM2 ARHGEF12 WHR1 PPARA TTC33 SIK2 HTD2 FUBP3 FNDC3A SLC25A15 BRPF3 C5orf24 BBS1 CDC14C MMUT PEX19 RXRB PDPK1

Set: ATXN1-AS1
